dense core granule
Macaca mulatta, Gene Ontology annotations

Electron-dense organelle with a granular internal matrix; contains proteins destined to be secreted.

Identifier: GO:0031045
Synonyms: dense core vesicle
Parent terms: is a secretory granule
Child terms with annotated genes: dense core granule membrane (3); dense core granule lumen (4); neuronal dense core vesicle (17)
Aspect: cellular component
Evidence codes: IBA biological aspect of ancestor; IEA electronic annotation; ISS sequence or structural similarity

Genes annotated directly (12):
- SPX (spexin hormone): located in, IEA
- SYT9 (synaptotagmin 9): is active in, IBA | located in, IEA
- ECRG4 (ECRG4 augurin precursor): located in, ISS (part of pancreatic endocrine cell) PMID:17284679
- SYT13 (synaptotagmin 13): is active in, IBA
- RAP1A (RAP1A, member of RAS oncogene family): is active in, IEA
- SYT2 (synaptotagmin 2): is active in, IBA
- SYT8 (synaptotagmin 8): is active in, IBA
- SYT1 (synaptotagmin 1): is active in, IBA | located in, IEA
- SYT5 (synaptotagmin 5): is active in, IBA | located in, IEA
- SCG2 (secretogranin II): located in, IEA
- VPS13A (vacuolar protein sorting 13 homolog A): located in, IEA
- RAP1B (RAP1B, member of RAS oncogene family): is active in, IEA

Further genes annotated to more specific terms (16):
VPS13C, ADAM8, PENK, P2RX2, ADRB1, ADRB2, BDNF, IGF1, GNAI2, CHGA, STXBP5L, DVL1, PLCB2, NPY, PDYN, CACNA2D1
